# IRF7 (interferon regulatory factor 7)

Organism: Homo sapiens
Source: ChEA3 tissue library, cervix
Content: genes co-expressed with the factor in samples of this tissue

Co-expressed genes (300):
IGHV1-14, RASAL3, TNFRSF25, PLEKHM1, TRAJ9, CSF3, IGHJ2P, TRAV23DV6, TRAJ1, TRBJ1-6, TRBV9, TRAJ29, ADAM8, TRBV15, SELE, TRBV19, TRAJ3, ETV7, TRBV3-1, TRBJ1-5, XAGE1A, HIVEP3, MAST4, TRAJ6, TRAV2,
IGHV3OR16-8, MZB1, TRBV2, KREMEN1, APOL6, TRBV24-1, TRAJ50, GIMAP1-GIMAP5, TRAJ23, IGLV1-36, DUOXA1, RP11-159H10.4, VWA1, RP11-1094M14.8, TGM2, PPEF2, GBP4, BSPRY, TRAV17, NECTIN4, GPR174, C6orf132, TRBJ1-2, TRAV35, NOTCH3,
RP11-43D4.2, TRBV4-1, TRAJ34, TRAJ33, LLNLF-176F2.1, IGKV1D-35, LLNLF-173C4.2, RP11-231N9.1, CD163L1, TRAJ19, IGHV3-63, IGHV3-72, IGHV3-23, MYH14, TRAJ40, TRBV5-6, CALB2, TRBV6-2, H3C11, CD5, CLDN4, CCR8, PLEKHG7, C1QA, C1QC,
TRAJ39, HCG4P11, TRBJ2-6, LCN1P1, TRAJ7, OAS2, DYSF, GIMAP3P, RAB11FIP1, TRBV4-2, NFATC1, TRBJ1-4, PML, TRBV6-7, TIFAB, RP11-120K18.3, TMC8, WBP1LP1, IQCF2, SIGLEC7, LTB, APOL1, IGHV3-21, ZAP70, DTX2,
HINT2P1, VANGL2, TRAJ51, STAB1, HAPLN3, IGLV7-43, IGLV2-23, TRAJ25, TRAJ36, TRBV18, DUOX1, TMPRSS4, NANOGP2, RELB, CERS4, BUB1B-PAK6, CASZ1, H4C13, NRSN1, IGHV3-49, EPS8L1, RAB37, IGHV3OR15-7, CDC42BPG, IGHV3-13,
SLCO2B1, TRAJ5, CMKLR1, ANO9, NOTCH1, H4C6, KLF15, COL18A1, SOX21, OR2I1, IGHA2, PLLP, TNFRSF18, IGHG1, S100A9, ZFHX3, IGLC2, IGHV3-6, TRAV8-4, HLA-B, TRAV4, IGHJ3P, IGHV3-33, IGLV5-45, IGHV4-59,
KRT15, IGHV4-55, EHD1, GRHL3, ZNF750, IGLV4-69, TAP1, GPR15, IGHJ1, PRRG4, PCP4L1, TOLLIP, SCN4B, TMEM278, MX1, SIGLEC1, CD6, CD82, RP11-428I12.1, CPA6, IGLV1-40, RP11-427P5.2, DTX2P1, MYO3A, CX3CL1,
IGHV1-58, LPA, NLRC5, IGHV3-15, IGHV3-35, PKP1, CXCR3, RP11-293F5.8, IGHV4-34, IGHV2-5, ATP8B1, STK31, IGHV5-78, TRBV5-1, TP73, C2CD4B, TRAV8-6, TRAJ17, TRBV20-1, COL13A1, TRAJ13, LAMP3, IGLV3-19, HBA2, TRAJ38,
RP11-486B10.4, CERS3, TRAV3, IGLV2-14, IGKV2-28, IGLV1-44, PLEKHG5, BMP7, HBEGF, TRAJ12, CASP10, IGHV4-28, TRAJ4, TNFSF10, C1QB, IRF9, TRBJ2-2, TRAV38-1, IGLVI-70, IGHV1-3, IFI27, AC133141.1, DSG3, IGHV1-24, SUSD4,
GAPDHP54, CRYBG2, PTK2B, PTX3, IGHV3-20, TRAJ10, IGHV3-38, HELZ2, SPOCK2, RAP2B, IGHV4-39, CICP27, GPSM3, MICALL2, LINC02694, CRISPLD2, AC233755.2, PHLDB1, PRSS22, ESAM, TRAV16, TNFRSF4, IGHV7-27, TRAV14DV4, HLA-E,
TRAJ11, HMGN1P36, RP11-731D1.3, TRAJ22, SOWAHB, ZSCAN4, JAK3, IGHV3-74, FCGBP, TRAV13-1, PTP4A3, MRPS21P8, ZNF185, TRBJ1-1, TRBV6-6, UBA7, RP5-1050K3.3, PGLYRP3, GGT5, CDH26, IGHV5-51, ASCL2, IGHV1-17, CDH4, CH17-212P11.8,
TRPM8, IGHV3-62, TRAV9-2, IGLV3-21, TRAJ31, SSH1, MRPS17P5, TRBV6-1, ADAD1P2, AKR1E2, IGHV3-7, KLK7, PIGR, AC084290.2, CSF2RBP1, PARP14, FOXE1, IGKV4-1, CD3E, TRAJ46, SLC38A9, RP11-185O21.1, E2F3P1, TRBJ2-7, PSD4
